# Hoxb4 (homeobox B4) (part 1 of 2)

Organism: Mus musculus
Source: TFLink, small- and large-scale evidence

Targets (5641):
Tmem186, Aftph, Arhgef1, Vpreb1a, Ppid, Tspan14, Slc30a6, Eif3c, Xylb, Nsun3, Chek1, Crls1, Med17, Bcas2, Ctsb, Eloc, Sart3, Ing3, Oxa1l, Treml2, 4930550C14Rik, Surf1, Apobec1, Tceal8, Stx16,
Dph7, Pcyox1l, Wipf1, Atm, Stfa2l1, Zmym2, Sgsh, Plekhg3, Ubb, Ap3d1, Cndp2, Srsf5, Eif3j1, Id3, Ccng1, Sarnp, Mrtfa, Akap13, Gm527, Slc31a2, S100a2, Irag1, Il6ra, Fam117a, Mgat1,
Rab24, Sertad2, Rlim, Lars2, Fam53a, Kcnj10, Mbip, Ssmem1, Cd82, Rexo4, Raly, Hpn, Usp54, Scarb2, Prkdc, Klhl10, Exoc5, Dyrk2, Washc1, Hdc, Mthfd1l, Egln1, Trappc6b, Dnajc5, Hes5,
Asxl2, Hnrnpa2b1, Prpsap1, Tent5d, Orai3, Clspn, Dhps, Tmem116, Kxd1, Ssb, Lbr, Frat1, Rc3h1, Ndufc1, Dgki, Hibadh, Os9, Lnx2, Mkln1, Arsk, Ebag9, Bloc1s5, Cfap298, Adamts6, Ranbp10,
Skic8, Wbp1, Lcn2, Abca13, Snx21, Casp6, Bola3, Asnsd1, Top3b, Vps37a, Ppp1r16b, Xpnpep2, Atp6v0b, Samd9l, Cpeb2, Rbak, Pxn, Sult2b1, Spata17, Copb2, Podnl1, Nolc1, Ubxn1, Pigt, P2ry14,
Rmnd1, Cnppd1, Zfp458, Mettl18, Sgo1, Zfp87, Tpm3, Adarb1, Tomm6, Lgr4, Ranbp17, Pet100, Wdr83, Vps9d1, Or4c10, Snx3, Fbxo30, Manba, Bud31, Sqor, Trim36, Nuak2, Psmd4, Unc13a, Unk,
Mcat, Morc3, Tmem11, Ep300, Timm17a, Jarid2, Pspc1, Rpl27, Nxpe2, Otub2, Misfa, Ndufb6, Cbll1, Tbl2, Tmem154, Asb15, Lipa, Elp6, Vps26a, Lta4h, Utp6, Chpt1, Madd, Babam1, Phf21b,
Cnpy2, Eprs1, Nans, Apmap, Celsr3, Trim34a, Depdc1a, Acp3, Cmtm8, Asic5, Hacl1, Vcf2, Eci2, Smc5, Prelid3a, Dtnb, Pkm, Gm29427, Brcc3, Cct7, Itpr1, Pcgf3, Klf4, Arfgef1, Fbxo47,
Ncbp1, Zkscan14, Rps6kb1, Hdhd3, Il16, Ptbp3, Dda1, Fam168a, Zup1, Gnat2, Abcc1, Urb2, Dhx8, Stk17b, Adgrg5, Ttc33, Borcs7, Ift46, Abcb8, Wasl, Trbv12-1, Rab3gap2, Rragc, Supt5, Pcyt1b,
Zfp568, Ginm1, Fdx1, Sh3glb1, Rdh14, Kiaa0100, C5ar2, Or6c69b, Vps13d, Dact3, Glg1, Eif6, Agbl3, Tbcel, Abhd14a, Cenpl, Zfp715, Brca1, Rwdd3, Rhd, Mrpl52, Ino80d, Diablo, Troap, Rbm19,
Tmem79, Chd7, Kctd10, Sec16a, Eef1a1, Cdkn2aip, Cdk4, Pi16, Tsacc, Lemd1, Tnfrsf12a, Ckap2l, Itsn2, Nuf2, Wdfy1, Dffb, Prickle4, Oit3, Atxn2l, Rpl27a, Gins4, Ndufv2, Ntan1, Creld1, Akt1,
Eif4enif1, Nufip1, Ptger2, Uck1, Cep170, Ndufb4, Eaf2, Ncoa5, B4galnt1, Styk1, Trappc8, Zfp740, Ddx41, Fbxw5, Hmgcl, Scn1a, Cep55, Zp1, Sidt2, Nudt21, Ephb3, Dach1, Arpc2, Adam17, Polh,
H2ac11, Limk1, Rev3l, Rbp2, Sirt6, Slc4a7, Ypel5, Cdin1, Tle1, Niban2, Rlf, Cep70, Radil, Stx5a, Pde6d, Kbtbd6, Ttc4, Mtmr9, Slco3a1, Ikzf5, Jade2, Zfp202, Calm1, Zhx2, Rapgef1,
Hras, Hectd3, Lilra6, Lss, Atg9a, Ss18, Rapgef3, Zfp661, Bend4, Dnajb6, Npat, Ybx1, Pias3, Fbxl18, Fanci, Snip1, Gata3os, Zfp960, Angptl3, Rpl28, Cyth2, Nrip1, Dok6, Ap3m2, Inpp5a,
Arhgdib, Hycc2, Thnsl1, Gcnt2, Sec13, Nfkb2, Arhgef10l, Chchd1, Ten1, Cdk12, Btnl9, Las1l, Ptprs, Rbsn, Bloc1s6, Tubgcp2, Pnpla8, Ccr4, Ctbs, Pip4k2a, Eefsec, Slc66a2, Parp3, Cwc22, Fbxl19,
Dhx30, Dbnl, Gata3un, Rps7, Rcc1, Gli1, Ap4m1, Sirt7, Cuta, Vamp1, Abhd12, Zcwpw1, Rnf170, Calu, Pum3, Rbbp5, Cd1d1, Fimp1, Ralgapb, Tpmt, Zfp995, Ccng2, Atp6v0c, Adh7, Gm12258,
H2az1, Pias4, Bmp1, Usp19, Cstad, Atp8b2, Polr3gl, Snx5, Ube2e1, Msh6, Plscr1, Pcid2, Arl10, Aak1, Zfp180, Naa20, Wdcp, Mrpl24, Psmc2, Snx11, Slc43a1, Rer1, Cep164, Trpv2, Sec22c,
Ccdc18, Idua, Traf7, Ano6, Ndufaf6, Actr10, Shoc2, Pebp1, Klhl18, Eif4a2, Ppil4, Gm2a, Irag2, Nxf1, Nfic, Trim12c, Creld2, Hes1, Anapc15, Bbs1, Tfec, Atg2b, Iqgap1, Mnat1, Acp6,
Msgn1, Cnot7, Gsta3, Cyb5r1, Llgl1, Rae1, Tpbg, Abl2, Dennd1c, Ift27, Zc3h12a, Cd48, Tmsb4x, Nit2, Med6, Pdcd6, Ppp4c, Rpia, Slain2, Phb2, Cbx4, Gstm6, Cd5, Zfp322a, Fastkd1,
Dimt1, Zfp61, Fbxw9, Trgv6, Ptprj, Cd53, Ift38, Trappc14, Xpnpep3, Nudt5, Fut10, Hormad2, Flvcr1, Higd1a, Akr1c13, Rcbtb2, Ext1, Glyr1, Sec23a, Gm20521, Nup133, Donson, Abhd18, Cyb5a, C130050O18Rik,
Sass6, Celf1, Nr3c2, Oxld1, Cdc123, 2410002F23Rik, Sell, Lcmt2, Ppp6c, Cntfr, Gbp4, Tshz1, Trbv31, Gadd45a, Zfp143, Gstcd, Pate2, Slc48a1, Erln, Ubn1, Cercam, Tmem267, Tbcb, Ctdp1, Camk2d,
Zic1, Fhit, Serpina3f, Pnpla7, Cdk9, Emx2, Map2k4, Mtr, Gm17545, Dpagt1, D830039M14Rik, Sf3b1, Fndc3a, Mpc1, Aldh9a1, Wdr7, Spns2, Dot1l, Wdr38, Swi5, Sh3bgrl3, Clta, Ankle1, Mterf2, Fbxl4,
Celsr2, Shcbp1, Kifc5b, Myo6, Mmadhc, Snd1, Itpripl1, Zfp160, Pdk2, Coa8, Gipr, Trmt11, Acat1, Rnf44, Rbmxl1, Sema3b, Wdr74, Emsy, Gtf2ird2, Cfap61, Mak16, 4933427D14Rik, Slc1a1, Zfp830, Cnot1,
Sacm1l, Diaph3, Tcerg1, Dop1a, Wwp2, Arhgap22, Bub1b, Uqcc4, Kif14, Cnbd2, Pex16, Trap1, Pgam5, Plekhb1, Gpr155, Ube2r2, Jmjd7, Nme4, Tm6sf1, Mrpl28, Gna13, Chp1, Txnl4b, Tyw1, Gls2,
Tfpi, Vcan, Trim30b, Eloa, Sec23b, Alg12, Otud1, Ippk, Ublcp1, Pdlim5, Cops7a, Leng8, Trpm8, Tcf7l2, Ppp1r12a, Helb, Usp30, Slc25a39, Cbx1, Mrpl20, Pstk, Josd1, Il2rg, Stoml1, Ampd2,
Scamp4, Dcaf1, Hip1, Nicn1, Mlxip, Zfp687, Stpg1, Ankrd17, Rfc4, Uba3, Tubb4b, Psen2, Hsd11b1, Taf3, Me2, Mfsd1, Repin1, Elp2, Ccdc51, Chchd6, Rmnd5a, Nomo1, Dgkz, Shb, Usp2,
Ampd3, Aatk, Xntrpc, Cwf19l2, Cenpo, Sox4, Slf2, Zfp397, Tal1, Qars1, Mzt1, Erh, Trim14, C730034F03Rik, Rpl36a, Wdr26, Tomm40, Nrros, Pkmyt1, Gas7, Rps9, Pym1, Ptgs1, Serpinb3b, Mxd3,
Igf2bp3, Gm20661, D930020B18Rik, Cox15, Ddt, Rnps1, Cacul1, Ccnc, Lrp6, Kmt2a, St3gal5, Gbx2, Pagr1b, Gpaa1, Myl6b, Rab5if, Oaz1, Stag1, Pttg1ip, Mgst3, Ap2a2, Zfp655, Fbxo28, Timm10, Hdgf,
Tspyl2, Rac1, Mcemp1, Ccnd2, Csnk1d, Ralgds, Birc5, Asb7, Eif2b1, Acly, Pds5a, Taf5l, Klf13, Mrpl36, Csgalnact2, Ripk1, Ube3b, Taf1a, Klhl12, Exosc8, Plin3, Mettl3, Eif1ax, Pde12, Ctdsp2,
Ids, Arhgap15, Myh10, Prcp, Gtf2e1, Hnrnpk, Prpf6, Plaur, Rfx1, Xpnpep1, Oxr1, Dlgap5, Ccnl1, Ndufs3, Sap30, Ccdc159, Ssr1, Plekha4, Polm, Abhd2, Cyfip2, Surf6, Smg6, Mms22l, Cog8,
Lemd2, Atf7ip, Serpinb3a, Plxnc1, Map3k19, Inpp4b, Klra2, Slc38a12, Ccdc177, Anapc5, Ptges3l, N4bp1, Gpr141, Acp5, Ifnar2, Rpl38, Dnaaf1, Gin1, Sbds, Pabir1, Prkrip1, Blm, Med28, Mrpl1, Sox17,
Ap1g1, B3glct, Asxl1, Vps54, Usf1, Rap1a, Ccdc77, Cdk19, Hoga1, Ankrd22, Galnt10, Gsto1, Clybl, Ints2, Diaph1, Blcap, Tmem86b, Nol10, Poldip3, Dcaf8, Limd2, Rgs19, Casp8ap2, Terf1, Ostc,
Epg5, BC025920, Cops6, Tbc1d5, Sdhd, Clptm1, Tmtc1, Clk3, Gabarapl2, Tuba4a, Flcn, Trip10, Tmem70, Eaf1, Nipal3, Tmed4, Aurka, Ttll1, Slc50a1, Wdr12, Ncbp2as2, Mrps27, Pabpn1, Chtop, Mc5r,
Xpot, Hus1, Eif5a2, Kdm5c, Lrrc49, Phf21a, Rps16, Pgrmc2, Selenoh, Noct, Bap1, Tfdp2, Edrf1, Ctdspl2, Eny2, Mgat4b, Cyp51, Prkacb, Gyg1, Rhobtb1, B4galt5, Igsf9, Paics, Unkl, Plek,
Ston2, Ssbp1, Wrnip1, Pdzrn3, Rps26, Adh5, Zranb3, Klhl33, Sugt1, Dhrs13, Tasor2, Kdelr2, Uap1, Slc6a12, Ndor1, Ncapg2, Ccl6, Ogdh, Dusp11, Slc35b4, Tmem175, Siglec1, Ark2n, Cd68, Serpine2,
Usp48, Zfc3h1, Zfp229, Tube1, Spry2, Ajm1, Stk40, Erp44, Setd5, Secisbp2l, Eif3b, Trim56, Arl2bp, Vrk3, Pold1, Rps14, Slc30a10, Soat2, Trbv12-2, Deptor, Flywch1, Ciao2b, Ube2v1, Smg5, Pqbp1,
Sin3a, Ror2, Ube2a, B9d1, Gramd2b, Pde4b, Cab39l, Cdc25b, Mideas, Pnkd, Bcat2, Zc3h7a, Zfp189, Tinf2, Ccdc28a, Ddx3x, Mefv, Fam220a, Eif1a, Tcea2, Ubac1, Hcls1, Lig4, Lonp1, Adam8,
Fgf10, Arpp21, Slitrk5, Qsox2, Cntnap1, Dipk1a, Insig1, Ciao3, Zfp1, Stra6, Pofut2, Tpd52l2, Slc5a6, Ddx54, Prps1, Mettl4, Idh3g, Zzef1, Wdr25, Clec4e, Nwd1, Zfp865, Larp4, Dusp5, Asf1a,
Pigu, Dalrd3, Gm5464, Nck2, Arl4d, Insc, Rnf40, Pter, Pld4, Izumo4, Tcf4, Thrap3, Qtgal, Gprasp1, Alox5ap, Spmip7, Tma16, Cog4, Cd34, Ercc3, Mapkapk2, Actl6a, Satb1, Tecpr2, Mcm7,
Klf7, Gpc5, Pdcd10, Retn, Rnft1, Myd88, Tyms, Fam162a, Sack1d, Zfp712, Mapk1, Dop1b, Srgap3, Zfp35, Gm28047, Ddost, Ogt, Myo18a, Gm20489, Cep120, Coro2b, Trnt1, Utp20, Dnm1l, Usp16,
Fam219b, Ing5, Gm5444, Tbpl1, Ddx46, Asphd1, Chfr, Cd33, Mfng, Rbm22, Arhgap18, Kctd17, Srsf11, Ppm1f, Prdx1, Pgm2, Anapc4, Zbtb45, Rtel1, Plk1, Kansl1, Csf2, Map3k2, Mapkapk3, Usp8,
Eva1c, Zfp948, Exo5, 6820408C15Rik, Mppe1, Rex1bd, Sec22b, Cdc40, Mib1, Rft1, Pabir2, Dnaaf2, Nab1, Ang, Vdac1, Sugct, Psmd12, Prr13, Wdr36, Ctnnbl1, Ubp1, Ttll11, Pacsin3, Rps5, Pex11g,
Hgfac, Psap, Hexd, Abcf3, Ebi3, Mdm4, Ssu72, Taf5, Tomm40l, Bst2, Lamp2, Dkc1, Zfp276, Zcchc7, Fuca2, Ppan, Matcap1, Clpb, Gtpbp4, Setmar, Zmym4, Cnst, Zfp141, Mafg, Nbea,
Zscan22, Cacybp, Trub2, Hp, Plod3, Sympk, Gna15, Hint1, Pafah1b2, Hif1an, Ppp2r3c, Vmn1r4, Taf7, Psmd8, Zfp748, Cuedc2, 1700010I14Rik, Wipi2, Slc16a14, Gtf2ird1, Cyp11a1, Pitx3, Trim7, Selp, Wbp2,
Nbas, Zfp935, Zbtb16, Ubald1, Fdx2, Mbtps1, Clk1, Ccdc174, Zfp207, Poln, Nsmce1, Samd13, Scaf8, Ubald2, Spaca9, Ganc, B2m, Rab30, Atp2a2, Pcif1, Lilrb4a, Chchd2, Rrs1, Zmym6, Elp1,
Ss18l2, Cysltr1, Rsrc1, Pkd1l2, B3galnt1, Ube2h, Csf1, Tet2, Hipk4, Ino80b, Sucla2, Fam120b, Tfpt, Trp53bp2, Ap1s3, Csf2rb2, Stxbp2, Klhl15, Gorasp2, Samd8, Slc25a20, Usp49, Dnali1, Mthfd1, Dhrs3,
Ubqln1, Defb11, Lyrm1, Clpp, Ndufb10, Rbm12b2, Tnnt1, Ankrd13d, Pomgnt1, Ckap2, Lat2, Slc15a4, Actn2, Dtd1, Atp13a3, Pole4, Dusp7, Espl1, Unc13d, Zfp763, Phrf1, P2rx4, Thumpd1, Slc26a6, Gm26965,
Epc1, Atp5f1c, Rarb, Gli2, Map4, Wdr13, Ttll13, Ddx23, Ccdc88a, Pcp4, Zcchc8, Tubb2b, Hnrnpl, Tmem38a, Adam9, Mtres1, Dexi, Wdtc1, Tab3, Arl6, Fam181b, Sf3b6, Aph1b, Tpcn2, Brca2,
Kbtbd4, Rapgef6, Gm1110, Pimreg, Lhfpl7, Zdhhc13, Dedd, Gnptab, Nudt13, L3mbtl2, Fosl2, Rab2b, Mphosph10, Alg11, Cntrl, Cdk11b, Gm20403, Retsat, Riok3, Hmgb2, Galr3, Ubxn6, Gpatch11, Sesn2, Hoxa11,
Ripor2, Dmpk, C3, Mycbp2, Ninl, Pgm2l1, Ddx24, Ubap2, Yipf5, Hspa12a, Spo11, Pierce2, Opa1, Sdhc, Scrn2, Lin54, Pik3c2a, Mxi1, Rpf1, Mphosph6, Bcl2l1, Xtbd1, Cd180, Sfxn3, Mrps9,
Il1r2, Tpk1, Gtf2a2, Wdr41, Ccnl2, Prr14l, Cyb561a3, Nr2c1, Rad51b, Brinp3, Sdf2, Trmt10c, Hhex, Tubgcp5, Sytl1, Gpr146, Nsun5, Tbc1d7, Ankrd24, Cox6a1, Ap4e1, Pdha1, Slx4ip, Mre11a, Tdp1,
2310022A10Rik, Zfp346, Trgv7, Asph, Dock3, Gnb2, Dmtf1, Icosl, Nacc1, Htr1a, Ewsr1, Pank1, Zkscan6, Csnk1g1, Stk4, Amz2, Bcl2l2, Chmp5, Fbxo34, Trem1, Banp, Slc29a1, Calr3, Hsp90ab1, Mettl26,
Lias, Clcn3, Nadk, Hivep1, Neurl1a, B430305J03Rik, Lsg1, Dglucy, Lsm4, Rnf145, Kcna7, Osbp, Cct6b, Eef2k, Tnrc18, Sapcd2, Chpf, 4833439L19Rik, Ccdc126, Mylk3, Dcaf17, Kif2c, Psen1, Mterf3, Gtf3a,
Tefm, Rfc2, Paox, Mrpl34, Zbtb37, Amd1, Dock4, Dctn4, Relt, Piezo1, Ifngr1, Cyhr1, Zbed6, Kctd3, Msl2, Ost4, Nub1, Tm9sf1, Tars3, Plekhh1, Nup54, Mbd6, Naf1, Rgp1, Prkce,
Tgs1, Tmem242, Cenatac, Trim23, Capza1, Il4, Elf1, Eif4b, Phlpp2, Phlpp1, Rabepk, Ywhaq, Smim3, Lin7c, Plin2, Znrf1, Ifnar1, Snrpb, Trbv1, Dpy19l1, Esyt2, Macir, Ercc5, Snx6, Pgm1,
Man1a, Mrpl35, Zkscan17, Sez6l2, Cdk8, Itga6, Dolk, Zfp598, Arl4a, Hsp90aa1, Chst12, Prpf4, Tdp2, Il23a, Tspan4, Krtcap2, Itpkc, Fam107b, Atic, Ccdc171, Pycr2, Cenpt, Elavl2, Mcu, Rab11a,
Arid3a, Zfp51, Fam53c, Sp4, Rexo1, Clpx, Prex1, Gpatch2, Ddx18, Nelfcd, Rps12, Xrcc2, Dnajc16, Siva1, Ifrd2, Nxph1, Mpv17l2, Endov, Mrpl41, Vps39, Abraxas1, Rps27a, Kctd1, Susd1, R3hdm1,
Tmem164, Ribc1, Arid1a, Slc46a3, Lrrk1, Tor1aip2, Rhoa, Zfp963, Slc61a1, Mrpl53, Zeb1, Bmpr1a, Grhpr, Slc39a14, Thbs4, Dock8, Ushbp1, Cpne7, Peds1, Aldoa, Fam81a, Mul1, Man2a1, Smpd3, Fem1b,
Hmgb1, Cdk5, Fam124b, Irs2, Adgrg1, Shmt1, Efnb1, Ppp1r35, Il4ra, Zfp608, Mcrs1, Mxd4, Rpusd1, Zfp90, Timm44, Myo9b, Jmjd1c, Grik4, Trip11, Rps24, Reep5, Wdr4, Dmrta2, Trp53rka, Gm10392,
Ganab, Tmem69, A930003A15Rik, Zfp467, Zfp113, Smad6, Mapre1, Txnip, Ppa2, Dusp28, Ndufa5, Cox19, Gfm2, Nol6, Zcchc4, Pnn, Psmb2, Psma5, Ywhab, Chtf18, Rgsl1, Ccdc85b, Wdr75, Isg20l2, Rnf185,
Uqcrq, Rbm33, Abraxas2, Hilpda, Pram1, Tfeb, Phkg2, Heatr1, Sdf4, Gfm1, Cebpg, Mpz, Nek7, Dhrs2, Hmox1, Ddc, Fam174c, Slc7a5, Parp11, Gale, Macf1, Borcs6, Gm10699, Ptpa, Optn,
Pecam1, Zfp597, Hcfc2, Nefl, Mroh1, Gpr3, Zbtb33, Cnrip1, Sirt2, Clca4b, Edem1, Lmod1, Arl6ip5, Hsdl2, Slc28a2b, Prnp, Ddx10, Flrt3, Taf1c, Edem2, Fmnl1, 4930558K02Rik, Slc16a4, Ccdc97, Dzank1,
Rbm39, Snapin, Blvra, Nhlrc3, Gdpgp1, Pbx3, Tesmin, Pofut4, Ubl4a, Ercc2, Stmn1, Lats2, Rbm48, Spdya, Cstdc4, Mtif2, Tnpo3, Atf3, A930033H14Rik, Adgrl1, Uqcc1, Map2k1, Tacc1, Ehd4, Coq3,
Coq8b, Ino80e, Rc3h2, Zfp182, Sp3, Smarcd1, Ssbp3, Per2, Pknox1, Epb41l5, Kif9, H2ac23, Gabpb2, Atxn1l, Fchsd2, Spata13, Ppil1, Mfap3l, Tnfaip8l1, Cfap46, Polr1a, Mlxipl, Mcm3ap, Klhl23, Fermt3,
Jtb, B4gat1, Ccdc134, Top1, Fbxl12, Umad1, Get3, Dynlt5, Hsd17b13, Pla2g15, Cnn3, Tmem183a, Irf2, F8, Rnd3, Dynlt1, Oasl1, Cdkl4, Cox5b, Tbrg4, Man1b1, Pigk, Psma6, Suclg1, Ak8,
Eif5, Tmem229b, Litaf, E2f8, Pepd, Gm20479, Got2, Stradb, Cyp4f13, Oip5, Mrps17, Angel2, Zfyve1, Selenos, Ubap2l, Mt1, Nedd1, Slc10a7, Tmem150b, Mief1, Got1, Ubr4, Abracl, Pus10, Prkci,
Tmem184c, Swap70, Tnfsfm13, Bet1l, Prl7b1, Esrrg, Cyp17a1, Ahctf1, Nmd3, Serinc3, Srd5a3, Pax6, Papolg, Dync1i2, Cstf2t, Glyat, Or2t47, Men1, Setdb2, Il1r1, Nmt1, Bmx, Cfap210, Rnf135, Cd200r1l,
Cct8, Cars2, S100a6, Lsm6, Ttbk2, Odr4, Ndufab1, Fabp5, Ctnnd1, Treml4, Bpnt2, Tas1r1, Bbx, Hmbs, Tcaf2, Socs2, Vps28, Clec4a2, Mei4, Wdr18, Uba6, Exoc2, Ptrh2, Lrrc8d, Dpf2,
Frs3, Foxp1, Zfp146, Hscb, Cox18, Iftap, Fan1, Golga2, Hmgcr, Kidins220, Shisa7, Pik3ca, Gnas, Gnaq, Pcdhgc3, Gusb, Slc39a13, Crem, Dusp13, Ube2j2, Bbc3, Ubxn4, Cfap54, Tmem259, Gpalpp1,
Unc5d, Rabl3, Cnih1, Fbxl20, Rnaseh2a, Rbks, Ccdc167, Utp4, Tra2a, Tnfrsf21, Naa35, Milr1, Slc35b1, Psmc5, Capn8, Spata20, Xrra1, Hal, Fbrsl1, H2ac10, Slc36a1, Zfp58, Gba2, Ufl1, Myo10,
Nat10, Tcf3, Nfrkb, Rab7, Rps27, Ints4, Cltc, Cntd1, Ackr1, Fam216a, Mmp17, Lrp11, Ccdc184, Gtf3c3, Eif3f, Retreg1, Mlf2, Wasf1, Adprs, Sae1, Rnaseh1, Eif4a1, Tasl2, Fam20b, Slain1,
Atg16l1, Mpzl1, Tuba1b, Chchd7, Homez, Fdps, Rpf2, Erfe, Armc6, Atxn2, Slc35a2, Zmat4, Zbtb18, Impact, Slc25a17, Sigmar1, Ccno, Anp32a, Asb6, Pitpnc1, Arhgap6, Trappc2l, Gm21981, Khdc4, Kdm5a,
Gtf2h1, Erlec1, Lrp4, Rps6, Ppp1r7, Ccdc47, Vgll4, Agl, Bcas1, Kif18a, Tle6, Rapgef2, Hcar2, Rnf128, Acacb, Noc4l, Guk1, Gm8113, Skic3, Gnai3, Lrrc47, Ap5m1, Clptm1l, Slc7a3, Sf3b3,
Abcb7, Tmbim6, Tmem260, Ube2f, Lilrb4b, Ints14, Usp40, Cnih4, Mrgpra9, Acadsb, Slx9, Tgif1, Hint2, Smc3, Aph1a, Il1b, Trex1, Alg2, Pilrb1, Zfp729a, Mrps10, Tnik, Tfr2, Polr1e, Primpol,
Zfp414, Eif1ad, Ruvbl1, Rbm12, Neurl2, 1810062G17Rik, Cbarp, Pla1a, Eif1b, Dusp23, Meig1, Ap5s1, Odad1, Gk5, Zfyve26, Ormdl2, Kcnh2, Rnf11, Srebf1, Ppp2cb, Usp10, Bub3, Pgap4, Ddx42, Lrrn3,
Mapk1ip1l, Stim2, Rbm42, Polr3k, Thap1, Epb41, Cxcl2, Pole, Myo15b, Fam161a, Eef1b2, Tsc22d3, Slc9a4, Uxt, Anln, Klhl11, Brix1, Tpi1, Ywhaz, Spata4, Tpd52, Nktr, Serpinb6a, Fadd, Cxxc4,
Nob1, Commd1b, Siah1a, Fem1a, Tspyl1, Ttc14, Alkbh1, Stom, Plk4, Rhbdd1, Rps13, Copg2, 9430069I07Rik, Mcts2, Arid3b, Snupn, Celf2, Tbc1d10b, Ndufa6, Cog5, Csrp1, Tom1, Gapdh, Naxd, Gas2,
Gm27029, Txndc17, Hdac10, Tram1, Drosha, Knl1, Slc7a11, Tmem156, Tmed1, Tmem160, Pop1, Arhgdia, Olfm1, Rgs1, Sumf2, Tmppe, Aff1, Pus7l, Epb41l2, Hmgn2, Rrp15, Tedc2, Wdpcp, Havcr2, Cops4,
Plekhg5, Tmem60, Hnrnph3, Pigm, Rbm43, Wars1, Pfkm, Wdr47, Rab13, H1f4, Lcorl, Lrrc46, Cpne1, Csta3, Ptrhd1, Atp6ap1, Gm26920, Pkn3, Ing4, Arhgap4, Acbd4, Mrpl55, Zfp524, Dusp6, Ecd,
Ctsl, Med13, Zfp946, Gnb3, Brk1, Ppp6r3, Dctn3, Btbd8, Maea, Mro, Them4, Rreb1, Pde4a, Cetn3, Rdh11, Arpc3, Nutf2, Tmem106c, Zfp398, Gmeb2, Gbp5, Ubr1, Anxa2, Cic, H3c1,
Elf2, Kpna2, Clba1, Hnrnpul1, Zbtb20, Tmem41a, Scamp5, Cyth1, Hsd17b11, Kif13a, Txndc9, Tcp11l1, Higd2a, Tmem240, Gcnt1, Dock5, Xrcc6, Socs7, Galnt7, Arhgap23, Neil3, Rprd2, Septin1, Nabp1, Cystm1,
Kctd14, Wif1, Slc25a16, Mff, Gnl3l, Ogdhl, Pfkp, Nol9, Gm10384, Zswim8, Slc7a8, Zdhhc12, Msto1, Clcn7, Nup93, Alg5, Ntmt1, Echdc3, Gtf2f2, Abt1, Uqcc2, Dpm1, Akr1b1, Tmem143, Neurl3,
Nudt22, Tyrobp, Fam174a, Casp4, Heatr5b, Fa2h, Elovl7, Spry1, Ints10, Ube2d3, Tmem123, Fam193a, Helz, Tbc1d8b, Nprl2, Prelid3b, Gar1, Bnip3l, Pwp2, Atf1, Plch2, Slc11a1, Zfp473, Trafd1, Fubp1,
Zbed3, Psmb1, Ddx19a, Sox6, Enkur, Fgf9, Slc7a7, Gosr1, Atxn7l2, Birc3, Mfap1b, Snx10, Cdc37l1, Ankrd13c, Lin28b, Cacfd1, Sys1, Spns1, Ccbe1, Ago2, Gramd1a, Helq, Eef1akmt1, Dtwd2, 6430550D23Rik,
Dhx36, Pfdn5, Mdn1, Ndc80, Btla, Nr1h2, Rad23a, Rpusd2, Dctn6, Dcun1d3, Ltb4r1, Slc25a40, Tmem62, Trbv23, Armcx1, Tma7, Bms1, Mapda, Ccdc9, Trpm7, Spout1, Shroom3, Abhd17b, Mad2l1bp, Ago1,
Trpc4ap, Rhob, Neil1, Miga2, Lman1, Cnr2, Myo5b, Mavs, Depdc1b, Sfr1, Myg1, Llph, Cst7, Fam222b, Ebf1, Ylpm1, Ptgr2, Drg2, Bcl7c, Il9r, Msl3, Exosc2, Sco1, Rpl8, Hpf1,
Zfand3, Ndufs8, Sptlc2, Brms1l, Nsun6, Rsrp1, Psd4, Pou2f1, Kif2a, H2ac4, Gpc2, Ankle2, Echs1, Mark2, Rab27a, Cd151, Xab2, Kctd5, Zfp260, Sergef, Acbd3, Tcf25, Cntnap5c, Srsf7, Tmem237,
Mtf2, Hnrnph2, Polr2m, Tjp2, Slc35f5, Kdm1b, Uqcrb, Col9a2, Slc25a42, Klhl6, Wdr83os, Cenpb, Gsta4, Tbcd, Fam78a, Klf3, Vsir, Pnpt1, Acaca, Rsad1, Nfatc3, Tnfaip1, Dhrs7b, Mettl25b, Aplf,
Ttc39d, Shf, Fam161b, Rara, Zfp949, Ripk2, Vegfa, Gm20517, Nemf, Phf7, Dnajc2, Zfp639, Rhbdd3, Ddx1, Sgip1, Lrrc63, Fbxw2, Lgals3bp, Dnajc19, Zbtb26, Upp1, Mettl6, Napsa, Gp5, Natd1,
Clasrp, Vac14, P3h1, Gm20695, Oxnad1, Pip5k1c, Rmdn1, Itprip, C2cd5, Nos2, Eid2b, Ttll12, Inka2, Ebp, Hnrnpf, Rapsn, Sf3a2, Clp1, Lrrfip1, Wdr43, Wwc2, Mrpl44, Prss16, Faap100, P2ry6,
Hspd1, Sub1, Spi1, Sos2, Triobp, Lin9, Pdlim4, Top3a, Zfp456, Hdlbp, Coro6, Btaf1, Birc6, Zfpm1, Elp4, Rai1, Nfatc4, Mlx, Cflar, Tvp23b, Pmpcb, Kcnab3, Hspa14, Il18rap, Ap5b1,
Prelid1, Gpnmb, Klrd1, Phf1, Cst3, Phf12, Ccdc107, Grk5, Acbd7, Slc25a36, Ccdc12, Gpx1, Pogz, Mnx1, Lmna, Npc1, Ifitm2, Lrrc66, Selenom, Coa6, Iffo1, P2ry10, Gtf2h2, Wdr53, Lzts2,
Tbkbp1, Myo9a, Zfand4, Drap1, Tecpr1, Zfp605, Rhbdf2, Pradc1, Hikeshi, Fryl, Nop56, Gbp11, Acp2, Chd6, Maf1, Cryzl1, Glrx5, Ap2b1, Rnf20, Fam13b, Sowahc, Mr1, Eif4g2, Nsmce4a, Psmd13,
Apc, Apbb3, Scfd2, Snap23, Pdgfrl, Kpna1, Supt20, Arhgef3, Chchd2l2, Ap2a1, Cenpu, Fundc2, Cpsf1, Bace1, Commd5, Serpini1, Stam2, Ndufaf5, Fkbp2, Prpf38a, Phax, Clec2d, B3galnt2, Mob4, Psmb3,
Rab29, Kptn, Ocm, Atf7, Zfp667, Map2k7, Kiz, Exoc1, Clcc1, Snx29, Map7d1, Susd6, Tada2b, Dlc1, Tmem67, Synrg, Ddx21, Tmem177, Nr6a1, Pigq, Adnp, Inip, Tmem131l, E2f5, Gdf9,
Ndufa9, Trib3, Kdm2b, Gatad2b, Traf5, Sall4, Large2, Babam2, Txndc5, Gm43738, Tmcc1, Mtch2, Stambpl1, Tob2, Polr2g, Irs3, Zfp839, Zfp708, Ptdss1, 9530068E07Rik, Rtn4, Map9, Nek4, Mob2, Slc39a9,
Yeats2, Zdhhc17, Trps1, Zfp426, Ube2i, Ppm1a, Gan, Ipmk, Cep152, Plekha2, Fam50a, Stk16, Tph2, Pgk1, Gatad2a, Vamp4, Ndel1, G2e3, Phip, E2f1, Zswim9, Heatr3, Htra2, Fbxw7, Arf1,
Mogs, Cldn10, Klhl17, Tiprl, Map2k5, Zfp938, Ssr4, Sp100, Epc2, Pprc1, Tmem203, Ndnf, Cnot8, Or8u8, Zfp827, Stard9, Fbxl14, Polr3a, Col7a1, Agfg1, Ppp1cc, Bmp4, Mrps31, Rfx5, Bcl2l11,
Syf2, Mfge8, Get4, Strip2, Pdcd11, Cib1, Vcpip1, Mtus1, Mtfr1l, Acox1, Asb3, Inka1, Ube2l6, Sp7, Glb1, Helz2, Esyt1, Glra1, Sun2, Ube2l3, Haus4, Gpr19, Gimap6, Cad, Hccs,
Abhd4, Timcc, Nsun4, Gspt1, Lmo1, Lrif1, Gstm4, Uba1, Ino80, Bpgm, Zfp689, Casp9, Ppp2r3a, Samsn1, Prkab2, Plvap, Cadm1, Ndufa10, Rnf103, Gpr35, Palb2, Ptpn6, Mapkapk5, Bub1, Pgp,
Mgarp, Slc25a25, Cenpp, Stxbp3, Tcea1, Irf5, Usf2, Gm6034, Zc3h15, Prpf8, Sh3bp2, Mapk3, Nat3, Qrsl1, Dnal4, Scrt2, Atmin, Sntb2, Arl6ip4, Grcc10, Tmed5, Wdr70, Usp4, Ube3c, Rora,
Dll3, Fbxo36, Eif3d, Tshz3, Stoml2, Ighmbp2, Pet117, 4933406P04Rik, Zfp580, Zbtb41, Hsd17b10, Eapp, Mepce, Uckl1, Impa1, Pop7, Kif3b, Ubl7, Lcp2, Fgl2, Apobr, Ran, Ncln, Smarca5, Odad3,
Cmip, Srrm3, Mzf1, Aurkaip1, Dnph1, Ypel3, Lbh, Herpud1, Dusp16, Slc31a1, Lonp2, Dars2, Cdc42bpa, Ccdc73, Bckdha, Dhx9, Wdfy4, Adck2, Camk2n1, Snapc2, Fbxo48, Ssh2, Ece2, Eif3h, Mospd3,
Apool, Aicda, Katnal2, Aspscr1, Dap, Brd7, Ift20, Tmem151a, Cdadc1, Dynlt4, Rarg, Rnf4, Med29, Taf6l, Kdm3a, Ankrd46, Kcnk5, Anks3, Limk2, Nt5c3b, Polr2a, Patl1, Drg1, Ikzf3, Epn1,
Srcap, Maff, Smim10l1, Tyw5, Rnf26, Stambp, Srp68, Arhgap11a, Cd69, Czib, Luc7l, Pigc, Six2, Clns1a, Trpm2, Nbeal2, Oosp2, Timm13, Txlnb, C8g, Smpd1, Ube2g2, Lgals9, Vcp, Nap1l4,
H1f2, Trip12, Tspan32, Nol8, Tnfrsf13b, Galnt1, Idi1, Pclaf, Fndc11, Chordc1, Spg7, Ropn1l, Prkar1a, Ankrd50, Isg20, Dmac1, Tmt1a, Lonrf1, Atg7, Bcs1l, Peak1, Sh3bp4, Heatr5a, Rab22a, Kif3c,
Tubg1, Nsrp1, Wdr76, Tmem107, Sgms1, Cyren, Rbmx, Zbtb24, Rita1, Ptch1, Aldh6a1, Polr3b, Stimate, Kcnj2, Tmem87a, Hmgn5, Abhd14b, Ppp2r5a, Osbpl9, Dcp2, A730061H03Rik, Mylk, Atp1a3, Prkg1, Tomm7,
Nrtn, Dyrk1b, Exosc5, Nmnat1, Cdc6, Fbxw8, Yeats4, Wipi1, Lsm5, Myc, Cep295, Dnajc10, Timm8b, H3c2, Sclt1, Isyna1, Rdm1, Adpgk, Fchsd1, Pheta1, Eci1, H2ac15, Glrx3, Pacrgl, Fanca,
Rpl18a, Rraga, Saraf, Rnf31, Dnase1l1, Nup188, Clec4a1, Tmem68, Atp1a1, Kbtbd8, Prr14, Rbpj, Hsdl1, Slc4a8, Eif4h, Ncoa4, Ube2q1, Ccl3, Slc52a3, Cct3, Nme5, Nfkbiz, Nsd3, Mettl23, Mtarc1,
Dennd10, Sumo2, Slc6a20a, Bcor, Gmpr2, Arhgef40, Srl, Etv5, Nono, Rrp1, Bbs9, Arih2, Rftn1, Fpgs, C1qb, Asb1, Rrp9, Plxna2, U2surp, Rnf10, Gcnt4, Actr6, Muc1, Vps51, Mnd1,
Ahcyl1, Gmppb, Angpt1, Gm20422, Fgd3, Ndufa12, Rhof, Srrm2, Aup1, Mbd2, Pals1, Ppcdc, Ascc2, Mtpap, Npr1, Klrb1c, Trim21, Plxnd1, Cntnap5b, Atp10d, Vbp1, Hgh1, Xrcc1, Rps27l, Mad1l1,
Skap2, Zdhhc4, Gcfc2, Notum, Hoxd10, Kat14, Prkcz, Arl11, Rbms2, Zfp184, Shcbp1l, Sned1, Hadhb, Zfp119b, Tbce, Nxph4, Brd3, Ift80, Shisa5, Triap1, Bhlhe40, Synj2bp, Fam8a1, Orm1, Rassf1,
Pex13, Rbfox2, Aldh1a3, Trabd, Gpd1l, Atp2b4, Cs, Man2a2, Uba52, Scd1, Foxa3, Tbc1d17, Gpi1, Ccndbp1, 2210016L21Rik, Rassf7, Iars1, Mien1, Paf1, Sgce, Ilkap, Ankhd1, Ttc7, Trem3, Egr1
